# MP:0000462 abnormal digestive system morphology

Organism: Mus musculus
Source: Enrichr library MGI Mammalian Phenotype 2017
Set type: genes associated with a phenotype

Genes (24):
- Bmp5 (bone morphogenetic protein 5)
- Il6st (interleukin 6 signal transducer)
- Sptbn1 (spectrin beta, non-erythrocytic 1)
- Smarcad1 (SNF2 related chromatin remodeling ATPase with DExD box 1)
- Rag2 (recombination activating gene 2)
- Apc (APC, WNT signaling pathway regulator)
- Shh (sonic hedgehog signaling molecule)
- Gdf1 (growth differentiation factor 1)
- Dmd (dystrophin, muscular dystrophy)
- Ctnnbip1 (catenin beta interacting protein 1)
- Fgfr2 (fibroblast growth factor receptor 2)
- Myh11 (myosin, heavy polypeptide 11, smooth muscle)
- Cldn15 (claudin 15)
- Tns3 (tensin 3)
- Papss2 (3'-phosphoadenosine 5'-phosphosulfate synthase 2)
- Nkx3-2 (NK3 homeobox 2)
- Kit (Kit proto-oncogene receptor tyrosine kinase)
- Col1a1 (collagen, type I, alpha 1)
- THUMPD3-AS1
- Irag1 (inositol 1,4,5-triphosphate receptor associated 1)
- Lamc2 (laminin, gamma 2)
- Gfra1 (glial cell line derived neurotrophic factor family receptor alpha 1)
- Ihh (Indian hedgehog)
- Slc27a4 (solute carrier family 27 (fatty acid transporter), member 4)
